Gastrointestinal eosinophilia
Homo sapiens, Human Phenotype Ontology gene annotations

Eosinophilic infiltration of one or more gastrointestinal organs. Gastrointestinal eosinophilia is a broad term for abnormal eosinophil accumulation in the GI tract, involving many different disease identities. These diseases include primary eosinophil associated gastrointestinal diseases, gastrointestinal eosinophilia in HES and all gastrointestinal eosinophilic states associated with known causes. Each of these diseases has its unique features but there is no absolute boundary between them.

Identifier: HP:0032064
Synonyms: Eosinophilic enteritis; Eosinophilic gastroenteritis; GI eosinophilia
Parent terms: is a Abnormal gastrointestinal tract morphology
Child terms with annotated genes: Colonic eosinophilia (5); Eosinophilic liver infiltration (1); Eosinophilic infiltration in the stomach mucosa (1); Eosinophilic infiltration of the esophagus (14)

Genes with this phenotype in their diseases (2):
- STAT1 (signal transducer and activator of transcription 1): autoimmune enteropathy and endocrinopathy - susceptibility to chronic infections syndrome (OMIM:614162, 1/5)
- STAT6 (signal transducer and activator of transcription 6): hyper-IgE syndrome 6, autosomal dominant, with recurrent infections (OMIM:620532, 10/16)

Further genes annotated to more specific terms (18):
- ARPC1B (actin related protein 2/3 complex subunit 1B)
- CARD11 (caspase recruitment domain family member 11)
- DOCK8 (dedicator of cytokinesis 8)
- DSG1 (desmoglein 1)
- FEM1B (fem-1 homolog B)
- IPO8 (importin 8)
- ITGAV (integrin subunit alpha V)
- JAK1 (Janus kinase 1)
- KDM6B (lysine demethylase 6B)
- RNU6ATAC (RNA, U6atac small nuclear)
- SMAD2 (SMAD family member 2)
- SMAD3 (SMAD family member 3)
- STAT3 (signal transducer and activator of transcription 3)
- TGFB1 (transforming growth factor beta 1)
- TGFB2 (transforming growth factor beta 2)
- TGFB3 (transforming growth factor beta 3)
- TGFBR1 (transforming growth factor beta receptor 1)
- TGFBR2 (transforming growth factor beta receptor 2)
